Organism: Homo sapiens
Source: Human Phenotype Ontology gene annotations

Genes with this phenotype in their diseases (24):
- MYPN (myopalladin): dilated cardiomyopathy 1KK (OMIM:615248, 8/10)
- TNNT2 (troponin T2, cardiac type): dilated cardiomyopathy 1D (OMIM:601494, 7/7)
- DSG2 (desmoglein 2): dilated cardiomyopathy 1BB (OMIM:612877, 1/1)
- PSEN2 (presenilin 2): dilated cardiomyopathy 1V (OMIM:613697, 5/18)
- LDB3 (LIM domain binding 3): dilated cardiomyopathy 1C (OMIM:601493, 10/13)
- TAFAZZIN (tafazzin, phospholipid-lysophospholipid transacylase): Barth syndrome (OMIM:302060, 1/1)
- VCL (vinculin): dilated cardiomyopathy 1W (OMIM:611407, 3/3)
- ADAMTS19 (ADAM metallopeptidase with thrombospondin type 1 motif 19): cardiac valvular dysplasia 2 (OMIM:620067, 1/4)
- TPM1 (tropomyosin 1): dilated cardiomyopathy 1Y (OMIM:611878, 3/5)
- NRAP (nebulin related anchoring protein): dilated cardiomopathy 2N (OMIM:621595, 2/2)
- MYBPC3 (myosin binding protein C3): left ventricular noncompaction 10 (OMIM:615396, 1/6)
- TNNI3 (troponin I3, cardiac type): dilated cardiomyopathy 1FF (OMIM:613286, 5/5); dilated cardiomyopathy 2A (OMIM:611880, 1/2)
- PSEN1 (presenilin 1): dilated cardiomyopathy 1U (OMIM:613694, 3/3)
- MYH6 (myosin heavy chain 6): dilated cardiomyopathy 1EE (OMIM:613252, 3/3)
- SGCD (sarcoglycan delta): dilated cardiomyopathy 1L (OMIM:606685, 5/5)
- RAF1 (Raf-1 proto-oncogene, serine/threonine kinase): dilated cardiomyopathy 1NN (OMIM:615916, 8/10)
- ACTC1 (actin alpha cardiac muscle 1): dilated cardiomyopathy 1R (OMIM:613424, 6/8)
- NEXN (nexilin F-actin binding protein): autosomal recessive dilated cardiomyopathy 2M (OMIM:621261, 1/1); dilated cardiomyopathy 1CC (OMIM:613122, 8/8)
- BAG3 (BAG cochaperone 3): dilated cardiomyopathy 1HH (OMIM:613881, 12/18)
- CRYAB (crystallin alpha B): dilated cardiomyopathy 1II (OMIM:615184, 1/1)
- CSRP3 (cysteine and glycine rich protein 3): dilated cardiomyopathy 1M (OMIM:607482, 6/6)
- BAG5 (BAG cochaperone 5): cardiomyopathy, dilated, 2F (OMIM:619747)
- DMD (dystrophin): dilated cardiomyopathy 3B (OMIM:302045, 4/4)
- FKTN (fukutin): dilated cardiomyopathy 1X (OMIM:611615, 6/6)

Phenotype: Increased left ventricular end-diastolic volume
Abnormally high volume of blood in the left ventricle at the end of diastole (just before systole).
Identifier: HP:0033755
Parent terms: is a Abnormal left ventricular end-diastolic volume
